Gene list: u2-type spliceosomal complex
Species: Homo sapiens
Database: Harmonizome dataset COMPARTMENTS Text-mining Protein Localization Evidence Scores
Description: Any spliceosomal complex that forms during the splicing of a messenger RNA primary transcript to excise an intron that has canonical consensus sequences near the 5' and 3' ends. (Gene Ontology, GO_0005684)
Set type: cellular component
Association: protein-cellular component associations from automated text-mining of biomedical literature
Measurement: association by text-mining

Genes (108):
U2AF2, PAX5, FLT3LG, PRPF40A, SF1, GATA3, CRIPTO, PARP14, SPI1, GDF3, CD4, ECI1, ZBTB7B, SLAMF6, IGLL1, KLF1, SNRK, PAX2, ETV5, DDX23, MBD1, OMD, IL7, PRPF6, G6PC2,
ZIC1, ID2, SH3PXD2B, SLITRK1, SLAMF1, HBG2, IGLV7-43, FOS, LXN, ZFP36, GATA2, PAX3, RARRES2, CSF2, TBX2, MITF, BCL6, BCL11B, OGN, PNP, PRPF8, DPYSL3, SOX4, UROD, LSS,
BAK1, RUNX2, CDK1, GATA1, EOMES, FLT3, TCF7, NKX2-5, SNRPD1, LMO2, CD34, UBR5, ST13, DAZL, E2F1, KRT1, TP53, MT2A, RAG1, RUVBL2, ESCO2, BGN, NOTCH1, KRT14, SNRPA,
WDR5, RARB, CDC25B, ALAD, TAL1, KLHL27, SCN5A, NPB, SCN4A, MADCAM1, SP7, HMBS, LCK, POU5F1, UBA52, GPC3, RBP3, HNRNPDL, PIN1, UBC, DCN, HNRNPC, GLI2, TFRC, DDX47,
IL7R, RPS27A, BCL2L1, CD19, FMOD, BCL10, ZBTB16, OLIG2
